Organism: Homo sapiens
Source: Enrichr library Virus-Host PPI P-HIPSTer 2020
Set type: human proteins that interact, or are predicted to interact, with a virus or viral protein
Resource: http://phipster.org/

Genes (44):
- ATM (ATM serine/threonine kinase)
- BAG3 (BAG cochaperone 3)
- C2 (complement C2)
- C4BPB (complement component 4 binding protein beta)
- CD46 (CD46 molecule)
- CD55 (CD55 molecule (Cromer blood group))
- CD8A (CD8 subunit alpha)
- CDK2 (cyclin dependent kinase 2)
- CFH (complement factor H)
- CFHR1 (complement factor H related 1)
- CFHR2 (complement factor H related 2)
- CFHR3 (complement factor H related 3)
- CFHR4 (complement factor H related 4)
- CFHR5 (complement factor H related 5)
- CSMD1 (CUB and Sushi multiple domains 1)
- CSMD2 (CUB and Sushi multiple domains 2)
- CSMD3 (CUB and Sushi multiple domains 3)
- CSNK2A1 (casein kinase 2 alpha 1)
- EP300 (EP300 lysine acetyltransferase)
- FBLN7 (fibulin 7)
- FN1 (fibronectin 1)
- GABBR1 (gamma-aminobutyric acid type B receptor subunit 1)
- GRB2 (growth factor receptor bound protein 2)
- GSK3B (glycogen synthase kinase 3 beta)
- ICAM1 (intercellular adhesion molecule 1)
- NPM1 (nucleophosmin 1)
- SELP (selectin P)
- SEZ6L2 (seizure related 6 homolog like 2)
- SFN (stratifin)
- SRC (SRC proto-oncogene, non-receptor tyrosine kinase)
- STAT1 (signal transducer and activator of transcription 1)
- STAT3 (signal transducer and activator of transcription 3)
- SUSD4 (sushi domain containing 4)
- SVEP1 (sushi, von Willebrand factor type A, EGF and pentraxin domain containing 1)
- TAPBP (TAP binding protein)
- TP53 (tumor protein p53)
- UBC (ubiquitin C)
- VCAM1 (vascular cell adhesion molecule 1)
- YWHAB (tyrosine 3-monooxygenase/tryptophan 5-monooxygenase activation protein beta)
- YWHAE (tyrosine 3-monooxygenase/tryptophan 5-monooxygenase activation protein epsilon)
- YWHAG (tyrosine 3-monooxygenase/tryptophan 5-monooxygenase activation protein gamma)
- YWHAH (tyrosine 3-monooxygenase/tryptophan 5-monooxygenase activation protein eta)
- YWHAQ (tyrosine 3-monooxygenase/tryptophan 5-monooxygenase activation protein theta)
- YWHAZ (tyrosine 3-monooxygenase/tryptophan 5-monooxygenase activation protein zeta)

Gene set: Enterovirus B111 VP1
